# hsa-miR-135a

Organism: Homo sapiens
Source: Harmonizome dataset TargetScan Predicted Conserved microRNA Targets
Set type: microRNA
Association: target gene-microRNA associations predicted using conserved miRNA seed sequences
Measurement: association by computational motif search

Genes (706):
PEX7, FAXC, BACH1, ELK3, C18orf54, FOXO1, NEFM, BRWD1, ZRANB2, PSIP1, PTER, GARIN1B, RIC1, STAT6, CMTM3, C6orf120, NCLN, SMIM13, FOXN2, CNEP1R1, CTTNBP2, PHLDB2, TMED5, HOXA10, ANXA7,
BCAT1, SMAD5, TMEM237, TRPC6, LYPLA1, ZNF302, NADK2, DEPDC1, NTNG1, EDNRA, TOPORS, JAK2, MAN1A1, KCND1, RBAK, HCN1, USP13, NR3C2, ZNF136, FOXN3, STK35, GK5, SLFN11, MB21D2, APLF,
HPS5, KCNAB3, CCDC170, C1orf198, HMBOX1, PDHX, FCHO2, STRBP, ABCE1, ATG14, CACNA1D, SLFN13, ZNF385B, CAP2, ARC, MFHAS1, LATS2, LONRF1, NUP153, TRPC1, MOB1B, STAG3L4, ANGPT2, ADCYAP1, PIGH,
PCYT1B, KIF3B, ADO, TAF4, CSNK1G2, PCMTD2, VPS37C, ARHGAP6, APC, MRPS25, GULP1, PPM1E, SLC9A9, SNX16, GLYCTK, CADM3, VLDLR, MYEF2, LMBRD2, AEBP2, TRPM4, CHMP4B, ROCK2, CCSAP, INTS2,
ZBTB46, DHODH, EBF1, ENTPD1, HMGXB3, ANP32E, KDM7A, ATP8A1, LZTS1, CPLX1, SEC62, TSPAN31, ARHGEF7, UBOX5, CEP85L, PELI2, SCAI, SEC22B, ILRUN, SHISA7, BAHCC1, STAB2, JAKMIP2, PGGT1B, SYT3,
UNC13A, SFRP4, ANGPTL2, PTK2, ENTPD4, RCOR1, MAPRE2, RASAL2, APMAP, PRUNE2, CNTNAP1, MAN2A1, SPHKAP, SSR2, ATP6V1C2, COL4A3, TSEN54, XPNPEP2, SHISA6, FZD1, ODF2, TAB3, ARHGEF4, SLC49A4, ZSWIM4,
ANO4, KCNMA1, ZNF831, ZCCHC14, SLC39A13, CHST11, PIM2, PIK3R2, PPP6R3, EYA1, RAP1GDS1, ITGAV, SMARCE1, MTUS1, PDE7A, BTBD10, NCKIPSD, ZNRF3, RALBP1, WASHC4, CAMK1G, ARHGEF6, BMAL1, DRAM2, ARHGAP11A,
ANKRD55, RAPGEF6, PDP1, GHR, PLAGL1, CRAMP1, RUMY2, TMED10, KLF4, ARHGEF2, PARD3, WDR45B, PHOSPHO1, RNF138, GOLGA2, NHERF2, VCAN, BZW2, NUDT4, GRIA3, MTSS1, ATRNL1, TCF7L2, PPP1R12C, ZCCHC24,
KLHL15, RNF43, MYO1C, KMT5C, EPHA3, TMEM9, MCM8, PPP2R5C, KDM1B, B4GALT5, GATA3, RGL1, CASZ1, ZNF292, COL5A1, HYCC2, ASPH, HMG20A, C5orf47, FRK, SLC25A32, NAMPT, AGPS, PTPDC1, GGNBP2,
ARHGAP19, ALPK1, CALML4, PRELID2, DIP2C, HCN2, CCNG2, FUT9, ABAT, LANCL1, PLCG1, PDE8B, LATS1, TMEM168, SCML4, ZNF322, ADAMTS9, ST6GAL2, CREG1, SDCBP, KNOP1, CHD1, MYPOP, FERMT2, BMPER,
NET1, ZNF250, TMEM97, TSHZ2, DYRK1B, BNIP2, POP1, GNAQ, PRRC2C, CD47, CUX2, NBEA, ZKSCAN1, MMP11, SIRT1, INHBA, FKBP1A, LDB2, SCUBE3, POU2F3, PPP1CC, ROCK1, ELOVL2, IRS2, NUCKS1,
ZDHHC6, MSL2, LCP1, STK38L, WDR20, MAPK10, KCNQ5, TBC1D4, C3orf80, NDFIP2, FOXK1, ATXN7L1, ACTR3B, MBNL1, ZNF654, DAG1, NRSN1, SP3, STAMBP, GPR180, TADA1, TBK1, LPGAT1, MOB4, KAT6B,
OTUD3, HSPE1-MOB4, MOSMO, PANK1, BCL11A, EOMES, RAB39B, LRP11, GRK5, SGMS1, PAK5, CACNA1E, ATP1B1, MEF2A, RORA, WSCD2, PRKD3, DCUN1D4, GRAMD4, RNF152, RIPK2, TXNIP, SNTB2, PIK3CD, TBC1D5,
SLC35A1, TRAPPC8, CHMP2B, KDM5B, CDR2L, RAVER2, CCSER2, DOLPP1, MTMR14, SEC14L1, NPC1, MTURN, ADRA2A, CLASP1, JADE1, GCNT2, UBE3C, GCLC, CXCL12, PRPF40A, WAPL, DLG2, MTMR12, NF1, LCORL,
DPF1, CIC, EXTL2, RECK, ARFGEF3, KCTD1, KCNS3, MAP3K3, EXOC5, DUSP8, IPMK, UTRN, JDP2, HIF1AN, YBX2, USP31, ENTPD7, CSMD1, DDX3X, COG5, MID2, JOSD1, ESRRA, SLC44A5, WIPF1,
PDE7B, RBX1, LRRFIP1, SNX18, GNG7, ANK3, CHP1, TGFBR2, ANKRD40, SP1, TRPM7, GPR155, CCNK, RIMS2, MRAS, GALNT13, SRSF3, TLCD5, NFXL1, KICS2, KALRN, QKI, ATF3, CSNK1G3, GPR3,
PPTC7, TNPO2, KCTD10, PHF20, ABHD5, SSR1, KPNA3, SLC4A8, GPC1, SLC16A6, CDC40, NAGS, PTPRD, NAALADL2, ACOX1, SLC4A7, SUPT6H, DESI1, NAIF1, LMTK2, STMN4, CPLX2, ZNF236, TSC22D3, CAMK2D,
RAB33B, DUSP5, AHCYL1, SORL1, PTPN1, NDRG4, EMP1, SUFU, TFAP2A, ELOVL6, LMLN, EPHA7, NEURL1, GABRA5, MTDH, TGFBR1, MAPKBP1, NPAT, RALGAPB, RIMS1, XPO7, RARB, ZCCHC3, ARFGEF2, AOPEP,
NAB1, DIDO1, RASSF8, ALCAM, B4GALNT1, USP42, EIF2S1, VAMP2, PHF13, BCL2L2, FAM81A, BMPR1A, ADARB2, CUX1, DTNA, C2CD2, ORMDL2, SLC6A4, RRBP1, B3GLCT, NXT2, ZNF217, KLF8, WAC, FMN1,
DDX3Y, KCTD12, SLITRK6, SPATA2, SIAH1, PCP4L1, PHLPP2, RICTOR, KLF3, ZNF772, SLC24A2, SLC30A6, BCL9L, SIX4, ATP2B3, FUT4, NCMAP, NFAT5, SPTBN4, ERBB4, RAP2A, HIPK3, RBM23, MYOCD, NSG1,
PLXNA2, DUSP4, UBR1, MTPN, PTPRF, SNRK, FBXO45, ZNF862, SV2B, ATP2B4, SPTBN1, SSH1, AREL1, ZNF518A, VGLL4, FEM1A, KLF13, CADM4, MASP1, NCOA1, PEDS1, KIAA1549, CENPB, LMX1B, ZNF385A,
ZFAND5, TRAF4, ADAM12, PIP4K2C, DNAJC16, SYNCRIP, MAP4, SETBP1, EDEM3, TMEM26, THRB, LRCH2, IQSEC2, ENAH, TEX2, ZBTB44, SYNGAP1, ELK4, POGK, KLF16, RARA, CALN1, SLC6A8, ZNF704, HDAC4,
MYT1L, EFNB2, MTMR2, GGA1, ZDHHC23, ARNT, MEGF9, SCN2A, SLC12A6, SYT2, DNAJC27, ST8SIA3, SNTA1, EVI5, NOS1AP, ZNF275, MCL1, BAG4, LRRN1, TET3, SPPL2B, DCP1A, CCND2, FAM110B, SLC5A7,
ZNF362, PRDM16, MEF2C, PPP1R9B, TRMT9B, RAB1B, RUNX1, MIER2, UGGT1, NPTX1, OTUD7B, TRIM2, TNPO1, FNDC5, REST, PRIMA1, GSK3B, PATL1, ACVR1B, PLEKHM1, RHO, PSKH1, NUFIP2, MEAK7, TFDP2,
SMC1A, DLGAP2, SYT1, BTBD2, ZBED4, ZNF652, RPS6KB1, ADAM19, RAB3GAP2, PITPNM2, SCRT1, IGF2BP1, PGR, NEK9, GPR85, STX6, ADCYAP1R1, MAP2K4, BMPR2, CAPN15, SLITRK4, TNRC6B, RYBP, MYSM1, SOCS4,
UHRF1, PSD3, MBD2, BBX, SMAD4, KCNN3, ATXN1L, MID1, ELK1, MED1, KLHL28, CCNT2, PPM1A, CCDC50, HNRNPA3, RBFOX2, FRMPD4, PTPRT, GAS7, DNM3, LSM8, QSER1, GRIK3, BTRC, TLK1,
PRLR, ADCY1, BSN, SLC39A9, SPRY3, PLCXD3, AP3S2, ARPIN-AP3S2, TMEM178B, PPARGC1B, FAM219A, FRMD4A, DCP2, CEP350, ATP2B2, HIC2, DIRAS2, ZBTB34, HS6ST1, C3orf70, DNAL1, SPOCK1, CREB5, CTDSP2, RAB40C,
RNF144A, GABRB2, MBD6, PDE4A, SERTAD2, FBXL16, DTX3L, PIK3R3, PLEKHA2, SKI, SCN2B, CPD, HNRNPU, TBC1D30, CSNK1G1, GSE1, MIDEAS, SETD7, AGO1, BEND3, RIMKLA, ULK2, ILDR2, ANKRD52, TP53INP2,
ELAPOR2, MSRB3, FAM199X, BACE1, KDM6B, CACNG2

Link: http://www.targetscan.org/cgi-bin/targetscan/vert_70/targetscan.cgi?mirg=hsa-miR-135a
